Organism: Xenopus laevis
Source: Xenbase phenotype annotations

Genes whose perturbation gives this phenotype (2):
- cdh11.L (cadherin 11 L homeolog): morpholino injection PMID:32366678
- cdh11.S (cadherin 11 S homeolog): morpholino injection PMID:32366678

Phenotype: decreased size of the filopodium
An abnormal reduction in the size of the filopodium.
Identifier: XPO:0129359
Synonyms: abnormally small filopodium
